Gene list: Vasospasm, Intracranial
Species: Homo sapiens
Database: Harmonizome dataset HuGE Navigator Gene-Phenotype Associations
Set type: phenotype
Association: gene-phenotype associations by automated GWAS curation
Measurement: genetic association by text-mining

Genes (10):
RYR1, EDNRA, NOS3, CBS, EPHX2, APOE, EDN1, HP, EDNRB, COMT
